histone decrotonylase activity
Xenopus tropicalis, Gene Ontology annotations

Catalysis of the reaction: H2O + N6-(2E)-butenoyl-L-lysyl-[histone] = (2E)-2-butenoate + L-lysyl-[histone].

Identifier: GO:0160009
Parent terms: is a histone modifying activity; is a protein decrotonylase activity
Aspect: molecular function
Evidence codes: ISS sequence or structural similarity

Genes annotated directly (2):
- hdac8 (histone deacetylase 8): enables, ISS
- hdac3 (histone deacetylase 3): enables, ISS
